chemical compound accumulation: decreased (riboflavin)
Saccharomyces cerevisiae S288C, Saccharomyces Genome Database phenotype annotations

Parent terms: is a chemical compound accumulation: decreased

Genes whose perturbation gives this phenotype (1):
- HMX1 (Hmx1p): null, classical genetics, levulinic acid (100mM), 1.44-fold decrease in the content of riboflavin in the null mutant treated with levulinic acid PMID:38989024
